# TRIM25

Organism: Homo sapiens
Source: Harmonizome dataset Pathway Commons Protein-Protein Interactions
Set type: interacting protein
Association: protein-protein associations from low-throughput or high-throughput protein-protein interaction data
Measurement: association by data aggregation

tripartite motif containing 25. The protein encoded by this gene is a member of the tripartite motif (TRIM) family. The TRIM motif includes three zinc-binding domains, a RING, a B-box type 1 and a B-box type 2, and a coiled-coil region. The protein localizes to the cytoplasm. The presence of potential DNA-binding and dimerization-transactivation domains suggests that this protein may act as a transcription factor, similar to several other members of the TRIM family. Expression of the gene is upregulated in response to estrogen, and it is thought to mediate estrogen actions in breast cancer as a primary response gene. [provided by RefSeq, Jul 2008] (NCBI Entrez Gene Database, 7706)

Genes (822):
A1CF, AARS1, ABAT, ABCF1, ABT1, ACAA1, ACAD9, ACLY, ACO2, ACTB, ACTC1, ACTN1, ACTN4, ADD1, ADD3, AHNAK, AIMP1, AIMP2, ALDOA, ALDOC, ALKBH5, ALYREF, AMFR, ANP32A, ANP32B,
ANXA2, AP3D1, APEX1, API5, AQR, ARF1, ARHGAP1, ARHGEF2, ARPC4, ASCC3, ASF1A, ASNS, ASPH, ATAD3A, ATIC, ATP2A2, ATP5F1B, ATP5F1C, ATP5PB, ATXN2L, AUH, BCLAF1, BMI1, BUD23, BUD31,
BYSL, BZW1, C19orf53, C1QBP, CAD, CALD1, CAMK2G, CAMSAP3, CAND1, CAPRIN1, CASP10, CASP8, CAVIN1, CCAR1, CCDC88C, CCT7, CDC42, CDC5L, CDC73, CDK2, CDK5, CELF1, CELF2, CFAP410, CFL1,
CHCHD1, CHUK, CIRBP, CKAP4, CKAP5, CLIC1, CLTC, CLTCL1, CMYA5, CNDP2, CNP, COBLL1, COL17A1, COLGALT1, COPA, COPG1, CPSF1, CPSF2, CPSF3, CPSF6, CPSF7, CPT1A, CRYBG1, CRYZ, CS,
CSDE1, CSE1L, CSTF1, CSTF2, CSTF3, CTNND1, CTSD, CTTN, CUL3, CWF19L1, DAGLB, DAP3, DARS1, DARS2, DAZAP1, DBR1, DCPH1, DDX1, DDX17, DDX18, DDX21, DDX39B, DDX3X, DDX3Y, DDX42,
DDX46, DDX47, DDX5, DDX50, DDX54, DDX55, DDX6, DECR1, DECR2, DHRS2, DHX15, DHX16, DHX29, DHX37, DHX38, DHX8, DHX9, DIS3, DKC1, DNAH1, DNAJC9, DNM1L, DPY30, DRG1, DSP,
DTD1, DTYMK, DUS3L, DYNC1H1, E2F1, ECPAS, EEF1A1, EEF1A2, EEF1E1, EEF1G, EEF2, EFTUD2, EHHADH, EIF2S1, EIF2S2, EIF2S3, EIF3A, EIF3B, EIF3C, EIF3D, EIF3E, EIF3F, EIF3G, EIF3H, EIF3I,
EIF3K, EIF3L, EIF3M, EIF4A1, EIF4B, EIF4G1, EIF4G3, EIF4H, ELAVL1, EMG1, EML4, ENO1, EPB41L2, EPRS1, ERCC2, ERH, ERI1, ESF1, ESR1, ESYT1, ETFA, EWSR1, EXOSC4, EXOSC5, EXOSC6,
EXOSC7, EXOSC9, EZH2, EZR, FASN, FASTKD2, FBL, FEN1, FERMT2, FGFBP1, FHOD1, FIP1L1, FIS1, FKBP1A, FLNA, FLNB, FMR1, FN1, FUBP1, FUBP3, FUS, FXR1, G3BP1, G3BP2, G6PD,
GANAB, GAPDH, GAR1, GARS1, GATA1, GEMIN2, GEMIN5, GOT1, GPI, GPKOW, GRB7, GRIK2, GRWD1, GSN, GTF2B, GTF2E1, GTF2E2, GTF2I, GTF3C4, GTPBP1, GTPBP10, GUF1, GVINP1, H1-0, H1-10,
H1-2, H1-3, H1-4, H1-5, H3-3A, H4C6, HADHA, HADHB, HARS1, HARS2, HDHD5, HDLBP, HEBP2, HECW2, HEXIM1, HEXIM2, HKDC1, HMGB1, HMGB2, HMGB3, HNF4A, HNRNPA0, HNRNPA1, HNRNPA2B1, HNRNPA3,
HNRNPAB, HNRNPD, HNRNPDL, HNRNPF, HNRNPH1, HNRNPH3, HNRNPK, HNRNPL, HNRNPLL, HNRNPM, HNRNPR, HNRNPU, HNRNPUL1, HNRNPUL2, HPSE, HSD17B4, HSDL2, HSP90AA1, HSP90AB1, HSP90B1, HSPA1B, HSPA1L, HSPA5, HSPA8, HSPA9,
HSPB1, HSPD1, HSPE1, HSPH1, HTATSF1, HUWE1, HYOU1, IARS1, IDH1, IDH2, IFI16, IGF2BP1, IGF2BP2, IGF2BP3, IK, IKBKB, IKBKG, ILF2, ILF3, IMP3, INPP4B, INTS3, IPO7, IQGAP1, IRF3,
IRF7, ISG15, ISY1, JUP, KARS1, KCNAB2, KCTD12, KHDRBS1, KHSRP, KIF5B, KLF5, KPNA2, KPNB1, KRT10, KRT18, KRT19, KRT77, KRT8, KYNU, LAD1, LARP1, LARP4, LARP4B, LARS1, LDHA,
LDHB, LIG3, LIN28B, LONP1, LRPPRC, LRRC47, LRRC59, LSM1, LSM14A, LSM14B, LSM2, LSM3, LSM4, LSM6, LSM7, LUC7L, LUC7L2, LUC7L3, LYZ, MAP1S, MAP4, MAP4K4, MARCKS, MARCKSL1, MARK2,
MARS1, MATR3, MAX, MCM3, MCM5, MDH2, MED1, MED14, MEIS2, METTL1, MGME1, MICU1, MOGS, MPG, MPHOSPH10, MPO, MRM1, MRPS11, MRPS12, MRPS14, MRPS18B, MRPS18C, MRPS2, MRPS23, MRPS27,
MRPS28, MRPS31, MRPS34, MRPS35, MRPS9, MSH2, MSH6, MSI2, MTDH, MTHFD1, MTHFD1L, MTREX, MYBBP1A, MYC, MYH10, MYH9, NAA38, NACA, NARS1, NARS2, NELFB, NELFE, NFATC2IP, NHERF1, NIF3L1,
NLRC5, NLRX1, NME1, NME2, NME4, NMT1, NOA1, NOB1, NOC4L, NOLC1, NONO, NOP14, NOP53, NOP56, NOP9, NPEPPS, NPLOC4, NPM1, NSDHL, NSRP1, NSUN2, NUCLEOLIN, NUDT21, NUFIP2, NUMA1,
NUSAP1, NXF1, OPA1, OTUB1, OTUB2, OTUD5, OXSR1, P4HB, PABPC1, PABPC4, PABPN1, PARP1, PBXIP1, PCBP1, PCBP2, PCK2, PCNA, PDF, PDIA3, PDIA4, PECR, PEG10, PEG3, PES1, PFKL,
PFKP, PFN1, PGD, PGK1, PGM2, PHGDH, PIP4K2A, PITX2, PKLR, PKM, PKP3, PLAAT4, PLCB3, PLEC, PLK1, PNN, PNO1, POLD1, POLD2, POLD3, POLDIP3, POLR1C, POLR2A, POLR2B, POLR2C,
POLR2E, POLR2H, POLR2I, POLR3A, POLR3C, POLRMT, POP4, POP5, PPIL4, PPP1CA, PPP1R10, PPP2R2D, PRDX1, PRDX2, PRDX3, PRDX6, PRKAR2A, PRKCI, PRKDC, PRMT1, PRP4K, PRPF19, PRPF31, PRPF4, PRPF8,
PRRC2A, PRRC2C, PRXL2A, PSMA5, PSMA7, PSMB2, PSMC1, PSMC6, PSMD2, PSMD6, PSPC1, PTBP1, PTBP3, PTCD1, PTCD3, PUF60, PUS1, PUS7, PUS7L, PYGB, QARS, QKI, RAB10, RAB1A, RAB7A,
RACK1, RAN, RANBP2, RAP2C, RARS1, RARS2, RASAL3, RAVER1, RBCK1, RBM12, RBM14, RBM15, RBM19, RBM22, RBM26, RBM27, RBM3, RBM39, RBM42, RBMX, RECQL, RFC1, RFC2, RFC3, RFC4,
RFC5, RIGI, RNASEH1, RNF2, RNF31, RNMT, RPA1, RPL17, RPL18, RPL19, RPL21, RPL22, RPL23, RPL23A, RPL24, RPL26, RPL26L1, RPL27A, RPL3, RPL31, RPL32, RPL35, RPL36A, RPL37, RPL38,
RPL5, RPL6, RPL7A, RPL8, RPLP0, RPLP2, RPN1, RPP30, RPP38, RPS10, RPS11, RPS12, RPS13, RPS14, RPS15A, RPS16, RPS17, RPS18, RPS19, RPS2, RPS23, RPS24, RPS25, RPS26, RPS27,
RPS27A, RPS28, RPS29, RPS3, RPS3A, RPS4X, RPS4Y2, RPS6, RPS7, RPS8, RPS9, RRP12, RSL1D1, RTCA, RTCB, RTRAF, RUVBL1, RXRB, S100A10, SAFB2, SARS1, SART1, SCAF11, SDAD1, SEC22B,
SEC23A, SEPTIN2, SEPTIN9, SERBP1, SF1, SF3A1, SF3A2, SF3A3, SF3B1, SF3B2, SF3B3, SF3B4, SF3B5, SFN, SFPQ, SGPL1, SHMT2, SIN3A, SLC25A3, SLC3A2, SLIRP, SMARCAL1, SMARCC1, SMU1, SMURF2,
SND1, SNRNP200, SNRNP70, SNRPA1, SNRPB2, SNRPC, SNRPD1, SNRPD2, SNRPD3, SOX15, SPATS2L, SPTAN1, SREK1, SRP14, SRP9, SRPRB, SRRT, SRSF1, SRSF11, SRSF2, SRSF3, SRSF4, SRSF5, SRSF6, SRSF7,
SRSF9, SSB, SSBP1, STK38, STRAP, SUB1, SUMO1, SUMO2, SUPT4H1, SUPT5H, SUZ12, SYMPK, SYNCRIP, SYNE1, TAF1, TAF15, TAGLN2, TARDBP, TARS2, TBL2, TFAM, TFB2M, TFG, TFPI, THRAP3,
THUMPD1, TIA1, TIAL1, TIMM44, TJP1, TJP2, TKT, TMED10, TMEM214, TMX1, TNPO2, TOP1, TOX4, TP53, TPI1, TPM1, TRA2B, TRAF6, TRAP1, TRIM28, TRIM29, TRIM8, TRMT112, TRMT2A, TRMT6,
TRMT61A, TRMT61B, TSLIG2, TSLIG3A, TSLIG3B, TSN, TUBA1A, TUBA1B, TUBA1C, TUBA3C, TUBB, TUBB1, TUBB2A, TUBB3, TUBB4B, TUFM, TXN, U2AF1, U2AF2, U2SURP, UAP1, UBA1, UBAP2L, UBC, UBE2D1,
UBE2D2, UBE2D3, UBE2D4, UBE2J2, UBE2L3, UBE2L6, UBE2N, UBE2Q2, UBE2S, UBXN6, UGDH, UHRF1, UPF1, USP10, USP15, USP39, USP7, VCL, VCP, VPS45, WARS1, WDR1, XAB2, XPO5, XRCC1,
XRCC5, XRCC6, XRN2, YARS2, YBX1, YBX3, YTHDF1, YTHDF2, YTHDF3, YWHAB, YWHAE, YWHAZ, ZC2HC1A, ZC3H15, ZC3H4, ZC3HAV1, ZCCHC8, ZFHX3, ZNF24, ZNF787, ZNFX1, ZRANB2

Link: http://www.ncbi.nlm.nih.gov/gene/7706
